MP_INCREASED_ALANINE_LEVEL
Mus musculus, MSigDB 2026.2.Mm, Mammalian Phenotype Ontology

increase in the amount of alanine, an alpha-amino acid that consists of propionic acid bearing an amino substituent at position 2

Exact source: MP:0031640

Members (6):
Dao, Hpcal1, Slc25a4, Mlxip, Pdxp, Slc6a19
